Organism: Homo sapiens
Source: Harmonizome dataset CTD Gene-Disease Associations
Set type: disease
Association: gene-disease associations by manual literature curation
Measurement: association by literature curation

Genes (410):
NOS3, KCNH2, ABCB1, REN, ADRB2, TNF, MAPK1, MAPK3, ADRB1, IL6, CASP3, CYP3A4, FOS, SLC22A2, SLC22A1, CCL2, CAT, BAX, IL1B, VEGFA, CYP2D6, BCL2, ADRB3, PTGS2, NPPA,
SLC22A3, CASP9, SOD2, NFKBIA, TGFB1, RELA, AGT, GSTP1, CYP1A2, MSMO1, FN1, CDKN1A, HCN4, JUN, HMOX1, CXCL8, PARP1, EGR1, NOS2, PRKCD, ATP2A2, GFAP, CASP7, MYC, BCL2L1,
CYP1A1, NR3C1, NR1I2, PRL, CALCA, EGFR, VCAM1, CCND1, CYCS, VCAN, NUPR1, APOE, HPCA, CASP8, FAS, NFKB1, GSK3B, ALDH1A1, AKT1, IGF1, IL10, TP53, MMP2, ARRB2, HSD17B4,
ASNS, MYH7, MAP2K1, ASAH1, PCNA, CYP2C9, H2AX, INS, ECHS1, EDN1, MPO, SLC2A3, TAGLN, GNAS, HSPB1, SQLE, AVP, CYP2E1, SCN5A, CCL3, BNIP3, COL1A1, RB1, MMP9, ALB,
RAMP1, PHGDH, PKLR, NPPB, MAP2K2, RYR2, SERPINE1, BDNF, CREB1, STAT3, SULT1A1, PLAT, DHCR24, G6PD, ATP1A1, BAK1, EIF4EBP1, VIM, CLU, GNAI2, PDE4B, CREM, LEP, F3, SPP1,
DDIT3, ACADM, ABCG2, TH, OXT, IL4, RPS6KB1, CTSL, FDFT1, PER1, LBP, CDK2, GSTM1, GAL, MAPK14, PRKCE, STMN1, GCLC, PRKCA, UGT1A1, BBC3, IL1A, DLAT, GPX1, FABP1,
HSPA8, CCN2, CFLAR, CYP3A5, RRM2, RAMP2, DCXR, TLR4, GPX3, NPY, ICAM1, BRCA1, ACO2, TPI1, MAOA, TIMP1, SLC22A5, BIRC5, IKBKB, ODC1, STAR, DEPP1, ADORA2A, WIPI1, FOXO1,
CDKN1B, TAC1, TNFSF10, GEM, IFNG, SQSTM1, HOMER1, IDI1, HNRNPA2B1, CYP1B1, NDUFS8, XRCC5, OAT, ATF5, NFATC4, F2, TYMS, PRDX2, NOS1, EDNRA, MEF2C, NKAIN1, MTOR, SLC47A1, HSD11B1,
SELL, ADA, RGS2, LDHA, RGS4, ABCC1, PENK, PRKCB, HTR1A, CCL5, SLC2A1, APAF1, FASLG, ANXA4, ACACA, GAPDH, ABCC3, PDIA6, EIF4E, IGFBP4, GJA1, TFAP2A, HSPA2, XDH, FGF2,
PPP1R1B, FANCI, E2F3, MCL1, INHBE, COL3A1, CEBPB, CHEK2, INSIG1, AGTR1, ETFB, DCT, ECH1, REM2, CYP2B6, UCHL1, SUCLG1, UBB, DUSP1, CHI3L1, CNR1, SGK1, NBN, ADRA1B, NQO1,
BDH1, IL12A, E2F1, LPL, UNG, HSPA5, GOT2, PIGA, PHYH, CTSB, LCN2, CCNB1, SP1, HMGCS1, LEPR, RRM2B, PEX11A, S100A4, ABCC2, CPT1A, CAV1, ACTA2, CD44, PTGS1, IGF1R,
EGF, MMP3, CCNA2, ORM2, LSS, NOX4, CITED2, SCD, SRM, TMEM97, NR1I3, RAMP3, TNFRSF10B, CXCL12, METRN, ALDH2, CALB1, EPHX1, CP, HSPE1, CASP1, HIF1A, INSR, CLPX, SOD1,
MBP, ABCC4, ACADL, PSMC5, NAIP, KLHL7, TOMM70, FLT1, SLC8A1, GAMT, HTRA1, NR4A1, SLC22A4, ABCB4, BMP4, TRPV1, SULT2A1, HSPD1, FNDC4, COL6A1, ERP29, GADD45G, IGFBP5, RNASE4, LDLR,
S100A9, THNSL2, CDK1, TNFRSF1A, POMC, CES2, RPS6, GSTT1, CASP2, ECI1, ITGAV, PPARA, CALR, MKI67, SLC9A1, CTNNB1, MMP1, CXCL1, PKM, CYP2C8, ITGB1, RBL2, ATP5F1A, SLC29A1, GPX2,
EPO, GDF15, EPHX2, THBS1, RHOA, TJP3, ADM, GATA4, ACAT2, CYBB, TGFA, SESN1, BMI1, DUSP6, PRKDC, BIRC2, KEAP1, BCL2L11, GAST, CAV3, HRAS, TFRC, LIPC, FBXO32, CRH,
COX6A1, DNMT1, PDLIM2, MAPK8, TXNIP, FADS1, ANXA1, FKBP1B, PLA2G2A, C1S, KCND2, MDM2, IL1RN, EDNRB, ADRA2A, PLCG1, TGFB2, TXN, ME1, EP300, DRD1, PPM1B, CDK4, SOCS3, ARRB1,
FASN, EFHD1, ACO1, AREG, ADCY7, CRYAB, PPP3R1, POR, CXCL10, CXCR4

Gene set: Ventricular Premature Complexes
Link: http://ctdbase.org/detail.go?type=disease&acc=MESH:D018879
